Organism: Caenorhabditis elegans
Source: WormCat

Genes (1):
- atg-7 (Ubiquitin-like modifier-activating enzyme ATG7)

Category: Proteolysis proteasome: E1 like
